Gene class: Unfavorable prognostic genes in Rectum Adenocarcinoma (validation)
Species: Homo sapiens
Database: Human Protein Atlas

Genes (136):
- CA12 (carbonic anhydrase 12): (potential, p 3.36e-5)
- SEC16B (SEC16 homolog B, endoplasmic reticulum export factor): (potential, p 8.43e-4)
- SGMS1 (sphingomyelin synthase 1): (potential, p 9.58e-4)
- IRF7 (interferon regulatory factor 7): (potential, p 2.55e-4)
- HSD17B4 (hydroxysteroid 17-beta dehydrogenase 4): (potential, p 5.78e-4)
- OTC (ornithine transcarbamylase): (potential, p 8.34e-4)
- TMED7 (transmembrane p24 trafficking protein 7): (potential, p 8.21e-6)
- UGT1A10 (UDP glucuronosyltransferase family 1 member A10): (potential, p 9.67e-4)
- P2RY2 (purinergic receptor P2Y2): (potential, p 7.26e-4)
- ZCCHC10 (zinc finger CCHC-type containing 10): (potential, p 2.29e-4)
- TMEM216 (transmembrane protein 216): (potential, p 5.12e-4)
- UAP1 (UDP-N-acetylglucosamine pyrophosphorylase 1): (potential, p 1.78e-4)
- SPINK4 (serine peptidase inhibitor Kazal type 4): (potential, p 3.97e-4)
- ZBTB42 (zinc finger and BTB domain containing 42): (potential, p 9.84e-4)
- TFF3 (trefoil factor 3): (potential, p 4.36e-5)
- GAL3ST1 (galactose-3-O-sulfotransferase 1): (potential, p 3.68e-4)
- NEURL1 (neuralized E3 ubiquitin protein ligase 1): (potential, p 2.36e-4)
- ATOH1 (atonal bHLH transcription factor 1): (potential, p 9.29e-6)
- SHROOM1 (shroom family member 1): (potential, p 1.59e-4)
- LNX1 (ligand of numb-protein X 1): (potential, p 9.89e-4)
- CREB3L4 (cAMP responsive element binding protein 3 like 4): (potential, p 3.18e-4)
- TXNL1 (thioredoxin like 1): (potential, p 6.82e-4)
- TPSG1 (tryptase gamma 1): (potential, p 6.41e-4)
- AJM1 (apical junction component 1 homolog): (potential, p 2.79e-5)
- KLK1 (kallikrein 1): (potential, p 2.16e-4)
- MYRF (myelin regulatory factor): (potential, p 5.43e-5)
- SEMG1 (semenogelin 1): (potential, p 7.78e-4)
- IRX2 (iroquois homeobox 2): (potential, p 9.39e-4)
- KBTBD7 (kelch repeat and BTB domain containing 7): (potential, p 5.01e-4)
- PRKAG2 (protein kinase AMP-activated non-catalytic subunit gamma 2): (potential, p 4.35e-4)
- CLMN (calmin): (potential, p 6.69e-4)
- RAB27A (RAB27A, member RAS oncogene family): (potential, p 8.35e-4)
- SLC50A1 (solute carrier family 50 member 1): (potential, p 2.48e-4)
- ANG (angiogenin): (potential, p 5.52e-7)
- ESRP2 (epithelial splicing regulatory protein 2): (potential, p 3.27e-4)
- DCAF4 (DDB1 and CUL4 associated factor 4): (potential, p 4.67e-4)
- SYTL5 (synaptotagmin like 5): (potential, p 5.59e-4)
- SMPD3 (sphingomyelin phosphodiesterase 3): (potential, p 4.18e-4)
- B3GNT6 (UDP-GlcNAc:betaGal beta-1,3-N-acetylglucosaminyltransferase 6): (potential, p 2.13e-4)
- ACOT13 (acyl-CoA thioesterase 13): (potential, p 2.54e-4)
- SOX14 (SRY-box transcription factor 14): (potential, p 6.18e-4)
- DNASE1L2 (deoxyribonuclease 1 like 2): (potential, p 8.71e-4)
- MUC13 (mucin 13, cell surface associated): (potential, p 5.58e-4)
- PDE9A (phosphodiesterase 9A): (potential, p 7.06e-5)
- ST6GALNAC6 (ST6 N-acetylgalactosaminide alpha-2,6-sialyltransferase 6): (potential, p 3.04e-4)
- PCDH1 (protocadherin 1): (potential, p 2.09e-4)
- TLX2 (T cell leukemia homeobox 2): (potential, p 6.49e-4)
- TSPAN1 (tetraspanin 1): (potential, p 3.06e-4)
- GAD1 (glutamate decarboxylase 1): (potential, p 6.80e-4)
- ENSG00000288681: (potential, p 5.19e-4)
- MTARC1 (mitochondrial amidoxime reducing component 1): (potential, p 9.82e-4)
- FAM177B (family with sequence similarity 177 member B): (potential, p 3.70e-5)
- DYNLL1 (dynein light chain LC8-type 1): (potential, p 1.98e-4)
- PGAP1 (post-GPI attachment to proteins inositol deacylase 1): (potential, p 5.32e-4)
- TDP2 (tyrosyl-DNA phosphodiesterase 2): (potential, p 7.97e-5)
- UNC119B (unc-119 lipid binding chaperone B): (potential, p 9.09e-4)
- UCP3 (uncoupling protein 3): (potential, p 4.56e-4)
- SNX4 (sorting nexin 4): (potential, p 8.10e-4)
- TRIM68 (tripartite motif containing 68): (potential, p 1.30e-4)
- ENSG00000261793: (potential, p 2.49e-5)
- ZBTB35 (zinc finger and BTB domain containing 35): (potential, p 2.99e-4)
- MIA2 (MIA SH3 domain ER export factor 2): (potential, p 5.69e-4)
- RPL36AL (ribosomal protein L36a like): (potential, p 3.48e-4)
- ITM2C (integral membrane protein 2C): (potential, p 2.88e-4)
- SCIN (scinderin): (potential, p 5.86e-4)
- APOBR (apolipoprotein B receptor): (potential, p 3.84e-4)
- CLDN2 (claudin 2): (potential, p 8.77e-4)
- AP5M1 (adaptor related protein complex 5 subunit mu 1): (potential, p 8.29e-4)
- PIGR (polymeric immunoglobulin receptor): (potential, p 7.52e-4)
- CHRM1 (cholinergic receptor muscarinic 1): (potential, p 9.82e-5)
- SCFD1 (sec1 family domain containing 1): (potential, p 2.66e-4)
- SLC10A1 (solute carrier family 10 member 1): (potential, p 3.28e-5)
- TMEM18 (transmembrane protein 18): (potential, p 9.04e-4)
- HGD (homogentisate 1,2-dioxygenase): (potential, p 7.14e-4)
- GADD45G (growth arrest and DNA damage inducible gamma): (potential, p 7.70e-4)
- KLK3 (kallikrein related peptidase 3): (potential, p 4.00e-4)
- SULT1B1 (sulfotransferase family 1B member 1): (potential, p 1.38e-4)
- BDH1 (3-hydroxybutyrate dehydrogenase 1): (potential, p 2.77e-4)
- TSPAN13 (tetraspanin 13): (potential, p 9.54e-4)
- FXYD3 (FXYD domain containing ion transport regulator 3): (potential, p 2.53e-4)
- KREMEN1 (kringle containing transmembrane protein 1): (potential, p 1.87e-4)
- NANS (N-acetylneuraminate synthase): (potential, p 4.26e-4)
- CPNE2 (copine 2): (potential, p 9.93e-4)
- TMEM176A (transmembrane protein 176A): (potential, p 9.44e-4)
- HOXA5 (homeobox A5): (potential, p 6.58e-4)
- BAG1 (BAG cochaperone 1): (potential, p 8.01e-5)
- ENSG00000259171: (potential, p 4.40e-5)
- TMEM248 (transmembrane protein 248): (potential, p 8.36e-4)
- STRADB (STE20 related adaptor beta): (potential, p 4.31e-4)
- KLK14 (kallikrein related peptidase 14): (potential, p 4.28e-4)
- FAM162A (family with sequence similarity 162 member A): (potential, p 5.49e-4)
- RAB6D (RAB6D, member RAS oncogene family): (potential, p 7.79e-4)
- MAP3K9 (mitogen-activated protein kinase kinase kinase 9): (potential, p 1.15e-4)
- SH3BGRL2 (SH3 domain binding glutamate rich protein like 2): (potential, p 4.63e-5)
- NT5E (5'-nucleotidase ecto): (potential, p 2.06e-5)
- CHP2 (calcineurin like EF-hand protein 2): (potential, p 6.00e-5)
- EDEM3 (ER degradation enhancing alpha-mannosidase like protein 3): (potential, p 1.10e-5)
- RXRB (retinoid X receptor beta): (potential, p 2.82e-4)
- NEU4 (neuraminidase 4): (potential, p 8.94e-4)
- CLINT1 (clathrin interactor 1): (potential, p 4.22e-4)
- CDC50B (cell division cycle 50 P4-ATPase accessory subunit B): (potential, p 6.64e-4)
- SMIM22 (small integral membrane protein 22): (potential, p 7.20e-4)
- PLA2G2A (phospholipase A2 group IIA): (potential, p 6.51e-4)
- ELAPOR1 (endosome-lysosome associated apoptosis and autophagy regulator 1): (potential, p 7.10e-4)
- LMNTD2 (lamin tail domain containing 2): (potential, p 1.16e-4)
- CCNK (cyclin K): (potential, p 6.50e-4)
- RHBDL2 (rhomboid like 2): (potential, p 5.82e-4)
- TRIQK (triple QxxK/R motif containing): (potential, p 5.03e-4)
- HOXA11 (homeobox A11): (potential, p 8.08e-4)
- STXBP6 (syntaxin binding protein 6): (potential, p 8.67e-4)
- TNFRSF11A (TNF receptor superfamily member 11a): (potential, p 2.37e-5)
- SPDEF (SAM pointed domain containing ETS transcription factor): (potential, p 1.73e-4)
- C18orf32 (chromosome 18 open reading frame 32): (potential, p 3.38e-4)
- KRCC1 (lysine rich coiled-coil 1): (potential, p 1.78e-4)
- SCGB2A1 (secretoglobin family 2A member 1): (potential, p 7.87e-6)
- FMO5 (flavin containing dimethylaniline monoxygenase 5): (potential, p 2.53e-4)
- WFDC2 (WAP four-disulfide core domain 2): (potential, p 6.05e-4)
- CAPN9 (calpain 9): (potential, p 4.47e-4)
- ABCD4 (ATP binding cassette subfamily D member 4): (potential, p 1.70e-5)
- SEZ6L2 (seizure related 6 homolog like 2): (potential, p 1.59e-4)
- ENTPD8 (ectonucleoside triphosphate diphosphohydrolase 8): (potential, p 4.18e-4)
- ADGRV1 (adhesion G protein-coupled receptor V1): (potential, p 6.75e-4)
- BEST2 (bestrophin 2): (potential, p 8.29e-4)
- PRRG2 (proline rich and Gla domain 2): (potential, p 6.03e-4)
- DNAJC12 (DnaJ heat shock protein family (Hsp40) member C12): (potential, p 1.36e-4)
- RAB27B (RAB27B, member RAS oncogene family): (potential, p 6.61e-4)
- RNASE4 (ribonuclease A family member 4): (potential, p 5.02e-4)
- CRYL1 (crystallin lambda 1): (potential, p 4.82e-4)
- PADI2 (peptidyl arginine deiminase 2): (potential, p 4.46e-4)
- HOXA7 (homeobox A7): (potential, p 3.31e-4)
- EGLN3 (egl-9 family hypoxia inducible factor 3): (potential, p 3.66e-4)
- PRMT7 (protein arginine methyltransferase 7): (potential, p 1.09e-4)
- CHAC2 (ChaC glutathione specific gamma-glutamylcyclotransferase 2): (potential, p 3.25e-4)
- CREB3L1 (cAMP responsive element binding protein 3 like 1): (potential, p 8.14e-4)
- LRRC19 (leucine rich repeat containing 19): (potential, p 3.02e-4)
- GFPT1 (glutamine--fructose-6-phosphate transaminase 1): (potential, p 2.12e-4)
